Gene list: PMC6612641-ACEL-18-e12970-s012.xlsx-IS Connectivity notes-IS Up - USED CM Database
Species: Homo sapiens
Database: Enrichr library Rummagene signatures
Study: PMC6612641
Set type: gene sets mined from supplementary tables of open-access papers
Resource: https://rummagene.com/

Labelled up (75):
AASS, ABCG1, ACADL, ACOT11, ADGRA3, ALDH1L1, ALDH6A1, ATAD2, ATP2A2, BCL2L11, BDH1, BLTP1, BRD8, CBX7, CCNB1IP1, CEBPD, CERT1, CLIP4, CRBN, CTH, CTSF, DAZAP1, DDR1, DHTKD1, DPYSL3,
ECHDC3, EIF1, EZH1, GCLC, GLUL, HBP1, HMGB2, HNRNPD, IGF1R, INSR, KLF12, KLF15, LDHB, LGR5, LPL, LRRC2, MAT2B, MCCC1, MROH7, MTF2, MYL12A, MYL12B, N4BP2L1, NUP210, OARD1,
PCYT2, POLA1, PRDX6, PRRX1, RAB40C, RPL15, SATB1, SESN1, SGCG, SH3PXD2A, SLC43A1, SMIM8, SPSB3, TACC2, TUBGCP4, UBE2G1, UBE4A, UCKL1, UNKL, USP25, VPS8, XPO4, ZFAND5, ZNF274, ZNF282
